Organism: Homo sapiens
Source: Enrichr library Virus-Host PPI P-HIPSTer 2020
Set type: human proteins that interact, or are predicted to interact, with a virus or viral protein
Resource: http://phipster.org/

Genes (25):
TERF2, SFN, EP300, TRGV3, CSNK2A1, ITGA4, YWHAB, FN1, GRB2, SQSTM1, APP, YWHAG, AP2A1, TERF1, MXRA8, UBC, BAG3, YWHAE, NPM1, YWHAQ, GAPDH, YWHAZ, YWHAH, SRC, STAT1

Gene set: Norovirus Hu/Shanghai/SH312/2009/CHN VP1
